microRNA set: Dcun1d3
Species: Mus musculus
Database: miEAA, miRTarBase mature

microRNAs (5):
- mmu-miR-5134-5p
- mmu-miR-3089-5p
- mmu-miR-544-3p
- mmu-miR-484
- mmu-miR-3069-5p
